Organism: Mus musculus
Source: Enrichr library Allen Brain Atlas
Set type: genes expressed above or below the brain average in a brain structure
Resource: http://www.brain-map.org/

Up-regulated or higher (301):
Snx24, Prim1, Synpr, Opn1mw, Pde1c, Fstl5, Rhobtb3, C15ORF27, Apoa1, Fbln2, Tbx6, Sp8, Lrch2, Fam135a, Ntn4, Dpp4, Sall1, Trdn, Ankrd23, Cldn5, Rgr, Yes1, Vipr2, Cd79a, Rasa4,
Fgf4, Cox4i2, Pid1, Or1q1, Brpf3, SLCO1B3, Pnmt, Ugt2a1, Ccl5, Hey2, C11ORF65, Ipo13, Sdr42e1, Pwp1, Tnfaip8, Abcd3, Pgap1, Mmp25, Guf1, Lipt1, Hmgxb4, Asxl3, Zdhhc18, Pbx3, Fcrla,
Med11, Filip1, Prr15l, Tfpi2, Plekha1, Akap13, Slc22a3, Prokr2, Lgr5, Chst4, Xrcc3, Bard1, Pitpnm3, Sebox, Chd1, Osr2, Uba7, Cimap1c, Adcy8, Chsy1, Col24a1, Arx, Nrtn, Adgrf4, Garin2,
Sec61b, Rac2, Islr, C11ORF96, Ablim3, Btla, Map3k1, Plxna3, Cd68, Csn2, Cdhr5, Dock10, Hephl1, Ppp3cc, Wnt7a, Pax6, Ccdc57, Trem2, Alx3, CYP21A2, Lix1, Otx1, Dpys, Phf6, Cpa6,
Lrp4, Dll1, Ctbp2, Il1rn, Acvr2b, Cacng5, Ankdd1b, Inhba, Chrna10, Apold1, Slc9a9, Cntn5, Wiz, Bmp2, Rab44, Dusp2, Dact1, Kctd21, Catsperb, Patl1, Txnrd3, Garin5b, Gpr65, Hspb3, Otud6a,
Fosb, Art1, Tnpo1, Cdkn1a, Sntg2, Nlrp9b, Nmb, Pknox1, Grxcr2, Dcx, Ctdsp1, Ccdc134, Zfp202, Lrrc1, Nr0b1, Cxcr4, Pcbp3, Omp, Mrgprg, Bub1b, Figla, Zfp82, Gjd2, Sertad4, Gnai3,
Nphp1, Tmem40, Sema3a, Ankfn1, Zbtb7c, Mmd2, Gp1ba, Npr1, C1ORF234, Abl2, Derl3, Scyl2, Rapsn, Disp3, Zfp516, Fbxl7, Plin1, Lonrf3, Plin2, Npffr2, Fbxo30, Gpsm1, Ptpro, Fgf8, Bace2,
Mitf, Kank3, Cdh16, Mms19, Fabp7, Itga6, Ccl11, Tmem168, Il1b, Ppfibp1, Capn6, Igsf3, Smoc1, Gstcd, Sox4, Gng4, Efna4, Ccr3, Rad17, Tspan4, Dlx2, Raver2, Tnip3, Plekha2, Jarid2,
TAS2R40, Gcnt1, Prkg2, Fam184a, Or10w1, Phf2, Lama3, Zswim6, Tspan15, Dlx6, Slc22a1, Bcl3, Scn10a, C3ORF18, Trp53inp1, Stxbp3, Gdpd3, Vsig2, Hnrnpr, Zscan12, Ca1, Cd300a, Plscr4, Ftmt, Igf1,
Ccn2, Fgr, Itgav, Tjp1, Prss23, Nab1, Deptor, Cnpy1, Golga4, Ppm1j, Cln6, Filip1l, Sema3c, Prss36, Adamts19, Wnt3, Kitl, Zbtb40, Heyl, Nav1, Csdc2, Kcnb2, Hycc1, Tab1, Syk,
Tmem181a, Fam20c, Rrad, Ahrr, Th, Rasa2, Cask, Alk, Trh, C14ORF180, Casp2, Gabrr2, Mpeg1, Cdhr1, Clec7a, Eomes, Vwa1, Cdh4, Myocd, Frzb, Cpne4, Lgr6, Ankrd60, Adamts5, Lancl3,
Egf, Ly86, Adamts18, Slc16a8, Cldn7, Ceacam1, Pkn2, Chml, Sall3, Aqp7, Sack1b, Apool, Pcif1, Lrrc55, Otop2, Med9, Rnf183, Ptx4, Zkscan5, Fcgr2b, Syt10, Lgr4, Ankrd34c, Ctla4, Angptl4,
Gdpd4

Down-regulated or lower (300):
Aatk, Abca2, Acad9, Ache, Acsl1, Acsl3, Actr10, Adam23, Adprh, Agrn, Akr7a5, Aldoc, Alg2, Ank1, Ankrd24, Ankrd34b, Ankrd55, Anln, Anxa5, Apc2, Apln, Arhgef15, Arl10, Arl2, Arrdc3,
Asl, Atmin, Atp13a2, Atp5mc3, B3galt5, Batf, Bcam, Bcap31, Bend6, Bin1, Bloc1s1, Bphl, Cabp7, Cat, Ccdc136, Cct8, Cd81, Cd83, Cd99l2, Chat, Clasp2, Clcn5, Clcn6, Cldn11, Col15a1,
Copg2, Cops6, Cox7a2l, Coxfa4, Cpeb2, Cpt1a, Crebl2, Crlf2, Cryab, Csrp1, Dad1, Dennd1b, Dgcr2, Dgkq, Dip2a, Dipk1a, Dnajc25, Dop1b, Dpysl2, Ece2, Eef2, Eif5a2, Elp3, Emb, Eml2,
Endod1, Enpp2, Epha8, Ephb1, Ephb2, Ephb6, Esd, Esrrg, Etfa, Fa2h, Fam120b, FAM127A, FAM127C, Fam149a, Fau, Fbxo3, Fkbp4, Flnb, Flywch2, Fnbp1, Frmd5, Fsd1, Gas6, Gatm, Gjb6,
Glra1, Gltp, Gpr37, Gpx4, Gtpbp8, H2az1, Haghl, Hapln4, Hcn2, Hdac11, Hes6, Hgsnat, Hopx, Hsf4, Hspa4l, Hspa9, Hspb8, Hspd1, Ik, Iqsec1, Irx2, KIAA0930, Kif5a, Klc2, Klf7,
Klhdc10, Kndc1, Krt222, Lamtor2, Leprotl1, Lgi3, Lmtk3, Lonp2, Lrpprc, Ltbp3, Lynx1, Maea, Magee1, Map1lc3b, Map2k6, Map4k2, Mastl, Mcam, Med12l, Mib2, Mmaa, Mobp, Mog, Mrpl35, Mrps15,
Msl1, Mag, Mtss1, Mul1, Nap1l2, Nckipsd, Ndrg1, Ndrg2, Ndufa12, Ndufa6, Ndufa9, Ndufb5, Ndufb8, Ndufs8, Ndufv2, Nefh, Nefl, Nenf, Nrf1, Nop56, Nova1, Npdc1, Nrbp1, Nsg1, Nsmaf,
Onecut1, Opalin, Oprl1, Optn, Orc3, Osbpl9, P4hb, Pacs2, Pafah1b1, Paip2b, Pank4, Panx2, Paqr7, Pcdha7, Pcsk1n, Pdcd6ip, Pdcl3, Pdk3, Pglyrp1, Pgm1, Phf1, Phlpp1, Pigt, Pip4p1, Plbd2,
Pnkd, Pnpla6, Poglut1, Polr2m, Ppa1, Mbp, Prkn, Prr18, Psma6, Psmb1, Ptgds, Ptprcap, Pttg1, Pvalb, Pygb, Qdpr, Rab9b, Rabac1, Ranbp1, Rbms3, Rela, Resp18, Ring1, Rit2, Rnd2,
Rnf112, Rnf13, Rph3a, Rpl10, Rpl24, Rpl26, Rpl28, Rpl6, Rps11, Rps24, RPS4Y1, Rps6, Rps8, Rragb, Sacm1l, Sc5d, Scn1a, Sdhd, Sec61g, Septin4, Sez6l2, Sfn, Sgpp2, Slc17a6, Slc1a6,
Slc25a11, Slc25a33, Slc30a9, Slc35h1, Slc39a14, Smarca2, Sncg, Specc1, Spryd3, Ssr1, Sst, Stat5a, Stip1, Stx16, Suclg1, Syt2, Syt3, Tcea2, Me1, Tm2d3, Tmco1, Tmem67, Tomm34, Tppp3, Tpra1,
Tprg1l, Trappc4, Trim3, Tro, Tsc22d4, Tsg101, Tspan2, Tspan6, Ttc39a, Ttyh2, Txnip, Ubfd1, Ubr4, Uchl1, Unc5b, Urod, Usp33, Usp8, Usp9x, Vamp1, Vat1l, Vwa5b2, Zdhhc20, Zfp521, ZNF358

Gene list: ventral pallium
